# mannose-ethanolamine phosphotransferase activity

Organism: Dictyostelium discoideum
Source: Gene Ontology annotations
Aspect: molecular function
Evidence codes: IBA biological aspect of ancestor; IEA electronic annotation

Catalysis of the transfer of ethanolamine phosphate to a mannose residue in the GPI lipid precursor.

Genes annotated directly (3):
- pigO (phosphatidylinositol glycan, class O): enables, IEA; IBA
- DDB_G0276251 (transmembrane protein): enables, IEA; IBA
- pigN (phosphatidylinositol glycan, class N): enables, IEA; IBA

Identifier: GO:0051377
Synonyms: addition of ethanolamine phosphate to mannose of GPI precursor; EtN-P transferase activity
Parent terms: is a phosphotransferase activity, for other substituted phosphate groups
